Disease: orofacial cleft 5
Species: Rattus norvegicus
Database: Alliance of Genome Resources disease annotations
Description: An orofacial cleft that has material basis in mutation in the MSX1 gene on chromosome 4p16.
Identifier: DOID:0080399
Synonyms: nonsyndromic cleft lip with or without cleft palate 5; OFC5
Parent terms: is a orofacial cleft
Evidence codes: IEA electronic annotation

Associated genes (1):
- Msx1 (msh homeobox 1): implicated via orthology, IEA based on MSX1 (Hsa)
